PMC8569557-Table 2.XLSX-venn-Only TWIST2 TWIST2
Homo sapiens, Enrichr library Rummagene transcription factors

Study: PMC8569557
Set type: gene sets mined from supplementary tables of open-access papers
Resource: https://rummagene.com/

Genes (54):
- COL6A2 (collagen type VI alpha 2 chain)
- MMP2 (matrix metallopeptidase 2)
- RARRES2 (retinoic acid receptor responder 2)
- SORCS2 (sortilin related VPS10 domain containing receptor 2)
- MEOX2 (mesenchyme homeobox 2)
- DACT1 (dishevelled binding antagonist of beta catenin 1)
- ADAMTS10 (ADAM metallopeptidase with thrombospondin type 1 motif 10)
- OMD (osteomodulin)
- NTNG2 (netrin G2)
- MSC (musculin)
- THBS4 (thrombospondin 4)
- PLXDC2 (plexin domain containing 2)
- IGFBP6 (insulin like growth factor binding protein 6)
- TIMP3 (TIMP metallopeptidase inhibitor 3)
- ASPN (asporin)
- PCDHGA12 (protocadherin gamma subfamily A, 12)
- TMEM119 (transmembrane protein 119)
- CTSK (cathepsin K)
- FBLN1 (fibulin 1)
- ANGPTL2 (angiopoietin like 2)
- ADGRA2 (adhesion G protein-coupled receptor A2)
- PTGIR (prostaglandin I2 receptor)
- FAM43B (family with sequence similarity 43 member B)
- NFATC4 (nuclear factor of activated T cells 4)
- SFRP4 (secreted frizzled related protein 4)
- IGFBP5 (insulin like growth factor binding protein 5)
- IGFBP7 (insulin like growth factor binding protein 7)
- FBLN5 (fibulin 5)
- FXYD6 (FXYD domain containing ion transport regulator 6)
- COL6A3 (collagen type VI alpha 3 chain)
- FXYD6P3 (FXYD domain containing ion transport regulator 6 pseudogene 3)
- SRPX (sushi repeat containing protein X-linked)
- FRMD6 (FERM domain containing 6)
- PDGFRB (platelet derived growth factor receptor beta)
- GLI1 (GLI family zinc finger 1)
- MEDAG (mesenteric estrogen dependent adipogenesis)
- FIBIN (fin bud initiation factor homolog)
- MRAS (muscle RAS oncogene homolog)
- SYNDIG1 (synapse differentiation inducing 1)
- CLEC11A (C-type lectin domain containing 11A)
- GGT5 (gamma-glutamyltransferase 5)
- EMILIN1 (elastin microfibril interfacer 1)
- SFRP1 (secreted frizzled related protein 1)
- THY1 (Thy-1 cell surface antigen)
- LRRN4CL (LRRN4 C-terminal like)
- GALNT15 (polypeptide N-acetylgalactosaminyltransferase 15)
- FBLN2 (fibulin 2)
- SFRP2 (secreted frizzled related protein 2)
- SERPING1 (serpin family G member 1)
- IGFBP4 (insulin like growth factor binding protein 4)
- C1R (complement C1r)
- DOK5 (docking protein 5)
- LRRC32 (leucine rich repeat containing 32)
- MRC2 (mannose receptor C-type 2)
